# mitochondrial DNA depletion syndrome 2

Organism: Homo sapiens
Source: DISEASES (Jensen lab), knowledge channel; confidence from 1 to 5

A mitochondrial DNA depletion syndrome that is characterized by childhood onset of muscle weakness associated with depletion of mtDNA in skeletal muscle, and has material basis in autosomal recessive inheritance of homozygous or compound heterozygous mutation in the mitochondrial thymidine kinase gene on chromosome 16q21.

Genes annotated directly (1):
- TK2 (thymidine kinase 2): confidence 5, MedlinePlus

Identifier: DOID:0080120
Synonyms: mitochondrial DNA depletion myopathy, TK2-related; mitochondrial DNA depletion syndrome 2 (myopathic type); MTDPS2; TK2-related mitochondrial DNA depletion syndrome, myopathic form
Parent terms: is a autosomal recessive disease; is a Mitochondrial DNA Depletion Syndrome, Myopathic Form
